# Hawkinsinuria

Organism: Homo sapiens
Source: Human Phenotype Ontology gene annotations

The concentration of hawkinsin in the urine, normalized for urine concentration, is above the upper limit of normal.

Genes with this phenotype in their diseases (1):
- HPD (4-hydroxyphenylpyruvate dioxygenase): hawkinsinuria (OMIM:140350, 2/2)

Identifier: HP:0034457
Synonyms: Hawkinsin high in urine
Parent terms: is a Elevated urinary dicarboxylic acid level
